Organism: Gallus gallus
Source: Gene Ontology annotations
Aspect: molecular function
Evidence codes: IBA biological aspect of ancestor; IEA electronic annotation

Genes annotated directly (3):
- MYL4 (myosin, light chain 4, alkali; atrial, embryonic): enables, IBA; IEA
- ABITRAM: enables, IBA
- TWF2: enables, IBA; IEA

Genes annotated directly: enables, IEA; IBA (4):
- COBL (cordon-bleu WH2 repeat protein)
- TMSB15B (thymosin beta 15B)
- TMSB4B (thymosin beta 4B)
- TMSB4X (thymosin beta 4X)

Genes annotated directly: enables, IEA (12):
COBLL1, LIMA1, LMOD2, LMOD3, MKL1, MTSS1L, MYL2, MYL3, NOS3, PFN2, PKNOX2, PRKCE

GO term: actin monomer binding
Binding to monomeric actin, also known as G-actin.
Identifier: GO:0003785
Synonyms: G actin binding
Parent terms: is a actin binding
